Organism: Drosophila melanogaster
Source: Gene Ontology annotations
Aspect: biological process
Evidence codes: IDA direct assay; IEA electronic annotation; IGI genetic interaction; IMP mutant phenotype

Genes annotated directly (5):
- Set2 (SET domain containing 2): involved in, IGI with EcR PMID:17560546
- TP53INP (Tumor protein p53 inducible nuclear protein): involved in, IMP PMID:20888228
- EcR: involved in, IMP PMID:10851134; IMP PMID:17761811; IDA PMID:22569554; IMP PMID:30293839; 1 more
- usp (ultraspiracle): involved in, IDA PMID:22569554
- Oatp74D (Organic anion transporting polypeptide 74D): involved in, IMP PMID:30293839

GO term: ecdysone receptor signaling pathway
A nuclear receptor-mediated signaling pathway initiated by an ecdysone binding to an intracellular receptor of the nuclear receptor protein family, and ending with regulation of a downstream cellular process, e.g. transcription.
Identifier: GO:0035076
Synonyms: ecdysone receptor-mediated signalling pathway; nuclear receptor-mediated ecdysone signaling pathway
Parent terms: is a nuclear receptor-mediated steroid hormone signaling pathway; part of cellular response to ecdysone
